adult-onset Still's disease
Xenopus tropicalis, Alliance of Genome Resources disease annotations

A rheumatoid arthritis that is characterized by high fevers, rash, sore throat and joint pain.

Identifier: DOID:14256
Synonyms: adult-onset Still disease; adult-onset Stills disease
Parent terms: is a rheumatoid arthritis
Evidence codes: IEA electronic annotation

Associated genes (3):
- hgf (hepatocyte growth factor): marker via orthology, IEA based on HGF (Hsa)
- vegfa (vascular endothelial growth factor A): marker via orthology, IEA based on VEGFA (Hsa)
- vegfb (vascular endothelial growth factor B): marker via orthology, IEA based on VEGFA (Hsa)
